Organism: Homo sapiens
Source: miEAA, miRWalk GO mature

microRNAs (35):
hsa-let-7a-5p hsa-let-7b-5p hsa-let-7d-5p hsa-miR-1-3p hsa-miR-124-3p hsa-miR-126-3p hsa-miR-126-5p hsa-miR-132-3p hsa-miR-155-5p hsa-miR-15b-5p hsa-miR-16-5p hsa-miR-17-5p hsa-miR-183-5p hsa-miR-186-5p hsa-miR-18a-5p hsa-miR-192-5p hsa-miR-194-5p hsa-miR-19a-3p hsa-miR-20a-5p hsa-miR-215-5p hsa-miR-23a-3p hsa-miR-25-3p hsa-miR-26b-5p hsa-miR-30a-3p hsa-miR-30a-5p
hsa-miR-32-5p hsa-miR-34a-5p hsa-miR-373-3p hsa-miR-375-3p hsa-miR-484 hsa-miR-615-3p hsa-miR-769-5p hsa-miR-9-3p hsa-miR-92a-3p hsa-miR-98-5p

microRNA set: GO0043236 laminin binding
